melanocyte differentiation
Xenopus laevis, Gene Ontology annotations

The process in which a relatively unspecialized cell acquires specialized features of a melanocyte.

Identifier: GO:0030318
Synonyms: melanocyte cell differentiation; melanophore differentiation
Parent terms: is a pigment cell differentiation
Aspect: biological process
Evidence codes: IMP mutant phenotype

Genes annotated directly (1):
- sox10.L (SRY-box 10 L homeolog): acts upstream of or within, IMP PMID:12812785
